Organism: Drosophila melanogaster
Source: Gene Ontology annotations
Aspect: cellular component
Evidence codes: IBA biological aspect of ancestor; IDA direct assay; IEA electronic annotation; IGI genetic interaction; IPI physical interaction

Genes annotated directly (13):
- dbo (diablo): part of, IDA PMID:26263855; IBA; IEA
- ScsbetaA (Succinyl-coenzyme A synthetase beta subunit, ADP-forming): part of, IDA PMID:27052834
- EloC (Elongin C): part of, IDA PMID:40328417
- Roc1a (Regulator of cullins 1a): part of, IDA PMID:18698375; IDA PMID:26263855
- rdx (roadkill): part of, IDA PMID:23747190; IDA PMID:26263855
- Keap1 (Keap1): part of, IDA PMID:26263855; IBA
- gcl (germ cell-less): part of, IPI with Cul3 PMID:28743001
- Cul3 (Cullin 3): part of, IPI with klhl10 PMID:17880263; IDA PMID:18698375; IDA PMID:23747190; IDA PMID:26263855; 3 more
- Dora (Dorado): part of, IDA PMID:40328417
- Roc1b (Regulator of cullins 1b): part of, IDA PMID:15331761; IDA PMID:18698375; IDA PMID:23747190; IDA PMID:26263855; 1 more
- KLHL18 (Kelch like family member 18): part of, IGI with Cul3 PMID:19624754; IPI with Cul3 PMID:19624754; IDA PMID:26263855; IBA
- EloB (Elongin B): part of, IDA PMID:40328417; IBA
- klhl10 (kelch like family member 10): part of, IPI with Cul3 PMID:17880263; IBA

Genes annotated directly: part of, IBA (7):
CG15097, CG17754, CG1812, CG9426, inc, kel, Lztr1

GO term: Cul3-RING ubiquitin ligase complex
A ubiquitin ligase complex in which a cullin from the Cul3 subfamily and a RING domain protein form the catalytic core; substrate specificity is conferred by a BTB-domain-containing protein.
Identifier: GO:0031463
Synonyms: BC3B complex; BCR3 complex; CDL3 complex; CRL3 complex; cullin-RING ligase 3
Parent terms: is a cullin-RING ubiquitin ligase complex
